TACC2
Homo sapiens, Harmonizome dataset Pathway Commons Protein-Protein Interactions

transforming, acidic coiled-coil containing protein 2. Transforming acidic coiled-coil proteins are a conserved family of centrosome- and microtubule-interacting proteins that are implicated in cancer. This gene encodes a protein that concentrates at centrosomes throughout the cell cycle. This gene lies within a chromosomal region associated with tumorigenesis. Expression of this gene is induced by erythropoietin and is thought to affect the progression of breast tumors. Several transcript variants encoding different isoforms have been found for this gene. [provided by RefSeq, Jul 2008] (NCBI Entrez Gene Database, 10579)

Link: http://www.ncbi.nlm.nih.gov/gene/10579
Set type: interacting protein
Association: protein-protein associations from low-throughput or high-throughput protein-protein interaction data
Measurement: association by data aggregation

Genes (40):
TTK, BEGAIN, HAUS7, YEATS4, TRIM28, GNB2, GCN1, HAUS2, HAUS4, KAT2A, KAT2B, LRRFIP2, SMARCB1, PCM1, CKAP5, GNAI2, GNAI3, PPP1CC, HAUS5, HAUS6, TPM1, RCN1, HMG20B, HAUS1, AURKC,
EP300, FTSJ1, RXRB, HAUS8, PRC1, HAUS3, NEDD1, NUP155, BSG, UBC, GNAO1, PLK1, GNB4, CREBBP, GNAI1
